# mitochondrial promoter sequence-specific DNA binding

Organism: Caenorhabditis elegans
Source: Gene Ontology annotations
Aspect: molecular function
Evidence codes: IBA biological aspect of ancestor

Binding to a DNA region that controls the transcription of the mitochondrial DNA.

Genes annotated directly (1):
- rpom-1 (DNA-directed RNA polymerase): enables, IBA

Identifier: GO:0001018
Parent terms: is a transcription cis-regulatory region binding
